Barrett's esophagus
Homo sapiens, Enrichr library PheWeb 2019

Set type: genes mapped to variants associated with a trait
Resource: http://pheweb.sph.umich.edu/

Genes (23):
ADAMTS12 AFF2 BCL11A CAMKK2 CCL1 CEP164 DCC DPYSL2 DRD4 EPHA6 ETV1 FANCL FAT1 FKSG62 JUN MGMT RAPGEF5 RRAS2 SEMA3A ST6GALNAC3 ST8SIA2 STAMBPL1 XPNPEP1
